# CBFA2T3

Organism: Homo sapiens
Source: miEAA, NPInter mature

microRNAs (6):
- hsa-miR-4458
- hsa-miR-877-3p
- hsa-miR-185-3p
- hsa-miR-98-5p
- hsa-miR-4500
- hsa-miR-1275
